# endothelial cell differentiation

Organism: Danio rerio
Source: FishEnrichr library Phenotype GeneRIF Predicted zscore
Set type: genes predicted for the term from their co-expression with genes already linked to it

Genes (89):
- abrab (actin binding Rho activating protein b)
- acvrl1 (activin A receptor like type 1)
- add3a (adducin 3 (gamma) a)
- amh (anti-Mullerian hormone)
- apln (apelin)
- avpr1ab (arginine vasopressin receptor 1Ab)
- barx1 (BARX homeobox 1)
- bcl2a (BCL2 apoptosis regulator a)
- ccl25b (C-C motif chemokine ligand 25b)
- cdx1b (caudal type homeobox 1 b)
- crb3a (crumbs cell polarity complex component 3a)
- creb3l2 (cAMP responsive element binding protein 3 like 2)
- crispld2 (cysteine rich secretory protein LCCL domain containing 2)
- csrp1a (cysteine and glycine rich protein 1a)
- cxcl18b (chemokine (C-X-C motif) ligand 18b)
- cyp17a1 (cytochrome P450 family 17 subfamily A member 1)
- dlx1a (distal-less homeobox 1a)
- dlx2a (distal-less homeobox 2a)
- dpt (dermatopontin)
- ednraa (endothelin receptor type Aa)
- egfra (epidermal growth factor receptor a (erythroblastic leukemia viral (v-erb-b) oncogene homolog, avian))
- egr1 (early growth response 1)
- ext2 (exostosin glycosyltransferase 2)
- fbxo5 (F-box protein 5)
- fgfrl1b (fibroblast growth factor receptor like 1b)
- fosab (Fos proto-oncogene, AP-1 transcription factor subunit b)
- fosl2 (FOS like 2, AP-1 transcription factor subunit)
- foxc1b (forkhead box C1b)
- gadd45ba (growth arrest and DNA damage inducible beta a)
- galr2b (galanin receptor 2b)
- gata1a (GATA binding protein 1a)
- gdnfa (glial cell derived neurotrophic factor a)
- gfi1b (growth factor independent 1B transcriptional repressor)
- gna13a (G protein subunit alpha 13a)
- grem2b (gremlin 2, DAN family BMP antagonist b)
- hapln1a (hyaluronan and proteoglycan link protein 1a)
- hes1 (hes family bHLH transcription factor 1)
- hey1 (hes related family bHLH transcription factor with YRPW motif 1)
- ifitm1 (interferon induced transmembrane protein 1)
- itga2b (integrin subunit alpha 2b)
- jag1b (jagged canonical Notch ligand 1b)
- jdp2b (Jun dimerization protein 2b)
- kcnip3b (potassium voltage-gated channel interacting protein 3b)
- kif7 (kinesin family member 7)
- klf2a (KLF transcription factor 2a)
- klf4 (KLF transcription factor 4)
- ldb2a (LIM domain binding 2a)
- lepa (leptin a)
- lpar1 (lysophosphatidic acid receptor 1)
- lrp5 (low density lipoprotein receptor-related protein 5)
- lzts2a (leucine zipper, putative tumor suppressor 2a)
- med12 (mediator complex subunit 12)
- mespaa (mesoderm posterior aa)
- msna (moesin a)
- mtf1 (metal-regulatory transcription factor 1)
- mul2 (mitochondrial E3 ubiquitin protein ligase 2)
- musk (muscle, skeletal, receptor tyrosine kinase)
- myod1 (myogenic differentiation 1)
- nkx2-5 (NK2 homeobox 5)
- npas4l (neuronal PAS domain protein 4 like)
- nphs1 (NPHS1 adhesion molecule, nephrin)
- nr2f1b (nuclear receptor subfamily 2, group F, member 1b)
- nr5a1a (nuclear receptor subfamily 5, group A, member 1a)
- opa1 (OPA1 mitochondrial dynamin like GTPase)
- ostn (osteocrin)
- pdgfrb (platelet-derived growth factor receptor, beta polypeptide)
- ppp3ca (protein phosphatase 3, catalytic subunit, alpha isozyme)
- rxfp1 (relaxin family peptide receptor 1)
- scube1 (signal peptide, CUB domain, EGF-like 1)
- sdc4 (syndecan 4)
- six1b (SIX homeobox 1b)
- smad3a (SMAD family member 3a)
- smad7 (SMAD family member 7)
- socs3a (suppressor of cytokine signaling 3a)
- spns2 (SPNS lysolipid transporter 2, sphingosine-1-phosphate)
- spry4 (sprouty homolog 4 (Drosophila))
- srgap2 (SLIT-ROBO Rho GTPase activating protein 2)
- tafazzin (tafazzin, phospholipid-lysophospholipid transacylase)
- tbx18 (T-box transcription factor 18)
- tcf21 (transcription factor 21)
- tfpi2 (tissue factor pathway inhibitor 2)
- tgfb1a (transforming growth factor, beta 1a)
- timp2a (TIMP metallopeptidase inhibitor 2a)
- tshz3b (teashirt zinc finger homeobox 3b)
- urp1 (urotensin-related peptide 1)
- vegfd (vascular endothelial growth factor D)
- wt1a (WT1 transcription factor a)
- wt1b (WT1 transcription factor b)
- zbtb33 (zinc finger and BTB domain containing 33)
